SGTA
Homo sapiens, miEAA, miRTarBase mature

microRNAs (12):
hsa-miR-16-5p, hsa-miR-657, hsa-miR-7110-3p, hsa-miR-221-3p, hsa-miR-7151-5p, hsa-miR-489-3p, hsa-miR-6817-3p, hsa-miR-6873-3p, hsa-miR-4668-3p, hsa-miR-6895-3p, hsa-miR-30d-5p, hsa-miR-3665
